Organism: Drosophila melanogaster
Source: FlyEnrichr library GO Biological Process GeneRIF Predicted zscore
Set type: genes predicted for the term from their co-expression with genes already linked to it

Genes (72):
sog Plp shg Pcf11 tud Tango1 mys PlexA Rme-8 fwd dan neur CG42637 NetA spo Bruce ci smo dpp ptc Traf4 Atg9 IP3K2 sl nkd
tgo sala CtBP MED24 odd Antp how Keap1 msl-2 prd Utx Atg13 cher chico gsb Lac fra drpr Ire1 kel Tollo mio pbl Doc2 scrib
AdamTS-A Su(var)3-9 Slik htl sna Spt6 Taf1 if Doc1 Doc3 Dys Septin5 RtGEF gig net klar Atg17 Dcp-1 robo2 shn l(2)gl mbc

Gene set: cardiac muscle cell development (GO:0055013)
